Organism: Macaca mulatta
Source: Gene Ontology annotations
Aspect: molecular function
Evidence codes: IBA biological aspect of ancestor

Genes annotated directly (1):
- CSAD: enables, IBA

GO term: sulfinoalanine decarboxylase activity
Catalysis of the reaction: 3-sulfino-L-alanine = hypotaurine + CO2.
Identifier: GO:0004782
Synonyms: sulphinoalanine decarboxylase activity
Parent terms: is a carboxy-lyase activity
